# Chiari malformation type 4

Organism: Homo sapiens
Source: Enrichr library Rare Diseases AutoRIF Gene Lists
Set type: genes associated with a disease
Resource: https://amp.pharm.mssm.edu/geneshot/

Genes (57):
- ABR (ABR activator of RhoGEF and GTPase)
- AIDA (axin interactor, dorsalization associated)
- AQP4 (aquaporin 4)
- ASPN (asporin)
- BMP1 (bone morphogenetic protein 1)
- C2 (complement C2)
- C3 (complement C3)
- C6 (complement C6)
- C7 (complement C7)
- CASP3 (caspase 3)
- CBLIF (cobalamin binding intrinsic factor)
- CFD (complement factor D)
- CHD7 (chromodomain helicase DNA binding protein 7)
- CHIA (chitinase acidic)
- COIL (coilin)
- CPM (carboxypeptidase M)
- CREBBP (CREB binding lysine acetyltransferase)
- CTH (cystathionine gamma-lyase)
- DHCR7 (7-dehydrocholesterol reductase)
- DKK1 (dickkopf Wnt signaling pathway inhibitor 1)
- DMXL1 (Dmx like 1)
- ECD (ecdysoneless cell cycle regulator)
- F13B (coagulation factor XIII B chain)
- F5 (coagulation factor V)
- FBN2 (fibrillin 2)
- FER (FER tyrosine kinase)
- FGFR2 (fibroblast growth factor receptor 2)
- FGFR3 (fibroblast growth factor receptor 3)
- GAN (gigaxonin)
- GDF3 (growth differentiation factor 3)
- GDF6 (growth differentiation factor 6)
- GEM (GTP binding protein overexpressed in skeletal muscle)
- GFAP (glial fibrillary acidic protein)
- HRAS (HRas proto-oncogene, GTPase)
- KARS1 (lysyl-tRNA synthetase 1)
- LRP4 (LDL receptor related protein 4)
- LRP5 (LDL receptor related protein 5)
- LRP6 (LDL receptor related protein 6)
- LUM (lumican)
- MAL (mal, T cell differentiation protein (MAL blood group))
- MARCO (macrophage receptor with collagenous structure)
- NF1 (neurofibromin 1)
- NFIX (nuclear factor I X)
- NSD1 (nuclear receptor binding SET domain protein 1)
- NSF (N-ethylmaleimide sensitive factor, vesicle fusing ATPase)
- PAFAH1B1 (platelet activating factor acetylhydrolase 1b regulatory subunit 1)
- PAX3 (paired box 3)
- POLE (DNA polymerase epsilon, catalytic subunit)
- PTN (pleiotrophin)
- PTPN11 (protein tyrosine phosphatase non-receptor type 11)
- RB1 (RB transcriptional corepressor 1)
- REN (renin)
- SRI (sorcin)
- STAR (steroidogenic acute regulatory protein)
- TSHR (thyroid stimulating hormone receptor)
- VIP (vasoactive intestinal peptide)
- YWHAE (tyrosine 3-monooxygenase/tryptophan 5-monooxygenase activation protein epsilon)
